sequence-specific DNA binding
Escherichia coli K-12, Gene Ontology annotations

Binding to DNA of a specific nucleotide composition, e.g. GC-rich DNA binding, or with a specific sequence motif or type of DNA e.g. promotor binding or rDNA binding.

Identifier: GO:0043565
Synonyms: sequence specific DNA binding
Parent terms: is a DNA binding
Child terms with annotated genes: methyl-CpG binding (1); sequence-specific single stranded DNA binding (2); sequence-specific double-stranded DNA binding (173)
Aspect: molecular function
Evidence codes: EXP inferred from experiment; IBA biological aspect of ancestor; IDA direct assay; IEA electronic annotation; IEP expression pattern; IMP mutant phenotype; IPI physical interaction; ISM sequence model; ISS sequence or structural similarity; NAS non-traceable author statement

Genes annotated directly (43):
- acrR (DNA-binding transcriptional repressor AcrR): enables, IDA PMID:17644067; IDA PMID:8821940
- aidB (isovaleryl-CoA dehydrogenase and DNA-binding transcriptional repressor): enables, IDA PMID:20889740
- allS (DNA-binding transcriptional activator AllS): enables, IDA PMID:12460564
- argP (DNA-binding transcriptional dual regulator ArgP): enables, IDA PMID:10600368; IEA
- ascG (DNA-binding transcriptional repressor AscG): enables, IDA PMID:1630307; ISS PMID:1630307
- asnC (DNA-binding transcriptional dual regulator AsnC): enables, IEA; ISS PMID:2864330
- crp (DNA-binding transcriptional dual regulator CRP): enables, IPI with RefSeq:NC_000913.2 PMID:9202484; IEA
- dam (DNA adenine methyltransferase): enables, IDA PMID:25845600; IBA
- dnaA (chromosomal replication initiator protein DnaA): enables, IDA PMID:10551881; IEA
- evgA (DNA-binding transcriptional activator EvgA): enables, IDA PMID:15489450; IEA
- fimB (Type 1 fimbriae regulatory protein FimB): enables, IDA PMID:8878036; IEA
- fimE (regulator for fimA): enables, IDA PMID:8878036; IEA
- fis (DNA-binding transcriptional dual regulator Fis): enables, IDA PMID:10551881; IEA; IBA
- ftsK (cell division DNA translocase FtsK): enables, IMP PMID:17041598; IDA PMID:17057717
- fur (DNA-binding transcriptional dual regulator Fur): enables, IPI with RefSeq:NC_000913.2 PMID:10833520; IEP PMID:8107138
- hipA (serine/threonine-protein kinase toxin HipA): enables, EXP PMID:19150849
- hipB (antitoxin/DNA-binding transcriptional repressor HipB): enables, EXP PMID:19150849; IDA PMID:8021189
- ihfA (integration host factor subunit alpha): contributes to, IDA PMID:10551881
- ihfB (integration host factor subunit beta): contributes to, IDA PMID:10551881
- insI1 (IS30 transposase): enables, IDA PMID:2154486
- intS (prophage CPS-53 integrase): enables, IDA PMID:17545146
- leuO (DNA-binding transcriptional dual regulator LeuO): enables, IPI with RefSeq:NC_000913.3 PMID:20659289; IEA
- lrhA (DNA-binding transcriptional dual regulator LrhA): enables, IDA PMID:12123461
- lrp (DNA-binding transcriptional dual regulator Lrp): enables, IDA PMID:10551881; IEA
- marA (DNA-binding transcriptional dual regulator MarA): enables, IEA; IBA
- matP (macrodomain Ter protein): enables, IDA PMID:18984159; IEA
- mqsA (antitoxin of the MqsRA TA system/DNA-binding transcriptional repressor MqsA): enables, IDA PMID:19690171; IBA
- mraZ (DNA-binding transcriptional repressor MraZ): enables, ISM PMID:24659771
- nikR (DNA-binding transcriptional repressor NikR): enables, IMP PMID:10595554; IPI with RefSeq:NC_000913.2 PMID:10595554; IEA
- pgrR (DNA-binding transcriptional repressor PgrR): enables, IDA PMID:23301696
- pspF (DNA-binding transcriptional dual regulator PspF): enables, IDA PMID:9302010; IEA
- putA (fused DNA-binding transcriptional repressor/proline dehydrogenase/1-pyrroline-5-carboxylate dehydrogenase PutA): enables, IDA PMID:12009917; IDA PMID:12514740; IDA PMID:15155740
- rayT (REP-associated tyrosine transposase): enables, IDA PMID:22199259; IDA PMID:22885300; IBA
- rhaR (DNA-binding transcriptional activator RhaR): enables, IDA PMID:16166533; IEA
- rob (DNA-binding transcriptional dual regulator Rob): enables, IDA PMID:10551881; IEA; IBA
- slmA (nucleoid occlusion factor SlmA): enables, IDA PMID:21113127; IDA PMID:21321206; IEA
- soxS (DNA-binding transcriptional dual regulator SoxS): enables, IEA; IBA
- sutR (DNA-binding transcriptional dual regulator SutR): enables, IDA PMID:25406449
- torI (prophage CPS-53 recombination directionality factor and response regulator inhibitor): enables, IDA PMID:17545146
- trpR (DNA-binding transcriptional repressor TrpR): enables, IDA PMID:7012834; IEA; IBA
- tus (DNA replication terminus site-binding protein): enables, IDA PMID:9334221
- ydcI (DNA-binding transcriptional dual regulator YdcI): enables, IDA PMID:24962596; IBA
- yefM (YefM antitoxin of the YoeB-YefM toxin-antitoxin pair and DNA binding transcriptional repressor): enables, IDA PMID:17170003; IBA

Genes annotated directly: enables, IEA (37):
insJ, gadW, appY, rhaS, eutR, araC, decR, yijO, feaR, lon, glnG, yiiF, adiY, atoC, seqA, prpR, dinJ, fhlA, envY, ygeV, yidL, yqhC, ydeO, dhaR, relB,
ada, xylR, gadX, ydiP, ybcM, rclR, ypdC, nimR, zraR, melR, chbR, yiiE

Genes annotated directly: enables, IBA (10):
lexA, lysR, tdcA, umuD, yafN, ybhD, yfeR, yiaG, yiaU, ymfK

Complexes and other annotated entities (20):
- HicAB toxin-antitoxin complex: enables, IPI PMID:28266056
- DinJ-YafQ toxin-antitoxin complex: enables, IDA PMID:24898247
- rcsAB DNA-binding transcription factor complex: enables, IDA PMID:10702265
- MalT-MalY transcriptional regulator complex: enables, IDA PMID:37582800
- HigAB toxin-antitoxin complex: enables, IPI PMID:27601326
- RelBE toxin-antitoxin complex: enables, IDA PMID:19297318
- Integration host factor complex: enables, IPI PMID:12842466
- YafNO toxin-antitoxin complex: enables, NAS PMID:19837801
- bglJ-rcsB DNA-binding transcription factor complex: enables, IDA PMID:20952573
- matA-rcsB DNA-binding transcription factor complex: enables, IDA PMID:26635367
- rcsB DNA-binding transcription factor homodimer: enables, IPI PMID:29487239
- MazEF toxin-antitoxin complex: enables, IDA PMID:11071896
- Type I restriction-modification EcoKI complex: enables, IPI PMID:19223329
- HipBA toxin-antitoxin complex: enables, IPI PMID:25056321
- ChpBS toxin-antitoxin complex: enables, NAS PMID:15901733
- gadE-rcsB DNA-binding transcription factor complex: enables, IDA PMID:20189963
- modE transcription regulation complex: enables, IPI PMID:9044285
- YoeB-YefM toxin-antitoxin complex: enables, IDA PMID:16109374
- RnlAB toxin-antitoxin complex: enables, NAS PMID:20980243
- PrlF-YhaV toxin-antitoxin complex: enables, IDA PMID:17706670

Further genes annotated to more specific terms (126):
aaeR, abgR, agaR, arcA, argR, baeR, basR, bdcR, betI, bglJ, birA, btsR, cadC, cbl, cecR, citR, comR, cpxR, cra, creB, csgD, cspB, csqR, cueR, cusR,
cysB, cytR, deoR, dgoR, dnaC, ebgR, exuR, fadR, fecI, fimZ, fliZ, fnr, frmR, fucR, galR, galS, glaR, glcC, glrR, gntR, H-NS, higA, hprR, hyfR, hypT,
idnR, ilvY, kdpE, lacI, lgoR, lldR, lsrR, malI, mcbR, mcrA, metR, modE, nadR, nanR, narL, narP, norR, ompR, oxyR, paaX, pdeL, pdhR, phoB, phoP, ptrR,
punR, purR, pyrR, qseB, rbsR, rcnR, rcsB, relE, rpoD, rpoH, rpoN, rpoS, rspR, rssB, rstA, rtcR, rutR, sgcR, sgrR, srlR, stpA, topB, torR, torT, treR,
tyrR, uhpA, uidR, ulaR, uvrY, uxuR, xisR, xynR, yafC, yahB, ybeF, yciT, ycjW, ydaV, ydjF, yeeY, yeiE, yfiE, ygbI, yhaJ, yidZ, yieP, yjhU, yjjQ, zntR,
zur
